MP_ABNORMAL_MECHANORECEPTOR_MORPHOLOGY
Mus musculus, MSigDB 2026.2.Mm, Mammalian Phenotype Ontology

anomaly in the receptors of the body, usually nerve termini, that respond to mechanical pressure or distortion

Exact source: MP:0000972

Members (235):
Acan, Actb, Actg1, Adgrv1, Alg10, Ankrd6, Ap1g1, Apoe, Atf2, Atoh1, Atp2b2, Atp6v1b1, Atp8b1, Bace1, Baiap2l2, Barhl1, Bbs1, Bbs4, Bdnf, Bmp4, Bsn, Cachd1, Cacna1d, Cacng2, Calca,
Camk2a, Casp3, Cc2d2a, Cdc14a, Cdh23, Cdkn1b, Cdkn2d, Celsr1, Chd7, Chrna10, Chrna9, Cib2, Cib3, Cldn11, Cldn14, Cldn9, Clic5, Clrn1, Cmah, Cobl, Col11a1, Crmp1, Cys1, Dchs1, Dst,
Dvl3, Ednrb, Egr3, Elmod1, Elmod3, Elp1, Emx2, Eps8, Eps8l2, Erbb2, Ercc1, Ercc6, Ercc8, Espn, Espnl, Esr2, Etv1, Etv4, Eya1, Fat4, Fbxo2, Fgf10, Fgf20, Fgfr1, Fgfr3,
Fscn2, Fzd4, Gabra5, Gabrb2, Gabrb3, Gas2, Gata3, Gdnf, Gfi1, Gfra1, Gjb6, Gpsm2, Gpx1, Grid1, Grxcr1, Grxcr2, Gsdme, Hes1, Hes5, Hgf, Hmx3, Hoxb2, Hr, Idua, Igf1r,
Ildr1, Insc, Itga8, Jag1, Jag2, Kcne1, Kcnj10, Kcnma1, Kcnq1, Kcnq4, Kit, Klc2, Klhl18, Lama2, Ldhb, Lgals1, Lhfpl5, Lmx1a, Loxhd1, Lrp6, Lrrn1, Map3k1, Marveld2, Mcoln3, Mctp1,
Mif, Mir96, Mitf, Mkks, Mks1, Mpv17, Mpzl2, Msrb3, Myo15a, Myo3a, Myo3b, Myo6, Myo7a, Naglu, Ndp, Nfkb1, Ngfr, Nog, Notch1, Nptn, Nr2f1, Nrg1, Ntf3, Ntrk1, Ntrk2,
Ntrk3, Ocm, Osbpl2, Otof, Otog, P2rx2, Pax8, Pcdh15, Pdzd7, Pjvk, Pknox2, Pls1, Plscr5, Polg, Pou1f1, Pou3f4, Pou4f3, Ppip5k2, Prickle1, Prps1, Psap, Ptk7, Ptprq, Rdx, Rest,
Ret, Ripor2, Ror1, Ror2, Runx3, S1pr2, Scarb2, Scrib, Sec24b, Shc1, Six1, Slc12a2, Slc12a6, Slc12a7, Slc17a8, Slc19a2, Slc1a3, Slc25a13, Slc26a4, Slc26a5, Slc44a2, Slc4a7, Slc7a14, Slc7a8, Slitrk6,
Smpx, Sod1, Sox2, Spry2, Srrm4, Stk32a, Strc, Sun1, Syne4, Synj2, Tecta, Thra, Thrb, Tmc1, Tmem43, Tmem63b, Tmie, Tmprss3, Tmtc4, Tomt, Tprn, Triobp, Tshr, Tub, Ucn,
Ush1c, Ush1g, Ush2a, Usp53, Vangl1, Vangl2, Wbp2, Wdpcp, Wfs1, Whrn
